Transcription factor: Nr6a1 (nuclear receptor subfamily 6, group A, member 1) (part 2 of 3)
Species: Mus musculus
Database: UniBind robust binding sites
Method: ChIP-seq peaks with a well-placed motif match, within 1000 bases of a transcription start site; from most of the collection's experiments

Genes with a site, most supported first, continued:
Scrt1, Fbxl6, Vps28, Tonsl, Kifc2, Zftraf1, Lrrc24, C030006K11Rik, Gm17271, Zfp251, Zfp7, Gm49527, Commd5, Apol6, Apol7a, Apol9a, Apol9b, Gm49410, Myh9, Gm49490, Sh3bp1, Gm49510, Lgals1, Triobp, Maff,
Csnk1e, Kdelr3, Fam227a, Cby1, Dnal4, Syngr1, Tab1, Mgat3, Atf4, Rps19bp1, Enthd1, Tnrc6b, Gm49512, Gm31462, Mrtfa, 4930483J18Rik, 8430426J06Rik, Slc25a17, Rangap1, Tob2, Gm49476, Csdc2, Tnfrsf13c, Smim45, Smdt1,
Ndufa6, A4galt, Arfgap3, Bik, Samm50, 5031439G07Rik, Gm4825, Gm49539, Ppara, Gtse1, Gramd4, ENSMUSG00000089680, Cerk, ENSMUSG00000086424, Creld2, Alg12, Trabd, 1810021B22Rik, Ppp6r2, Ncaph2, Lmf2, Abcd2, Lrrk2, Yaf2, Prickle1,
ENSMUSG00000116237, Twf1, Gm49173, Scaf11, Rapgef3, Hdac7, Vdr, Asb8, Snora2b, Ccnt1, ENSMUSG00000091050, Adcy6, Fkbp11, Arf3, Prkag1, Gm49437, ENSMUSG00000116506, Lmbr1l, Tuba1b, Gm49449, Tuba1a, Gm49450, 4930578M01Rik, Tuba1c, C1ql4,
Gm25999, Gm49458, ENSMUSG00000095635, Tmbim6, Nckap5l, Bcdin3d, Racgap1, Gm17349, ENSMUSG00000115938, Cox14, Gm16537, Cers5, Dip2b, Tmt1a2, Methig1, Gm5475, Letmd1, ENSMUSG00000097827, Tfcp2, Pou6f1, Gm49492, Slc4a8, AU021063, Tamalin, A330009N23Rik,
Nr4a1, Smim41, Krt86, Krt83, ENSMUSG00000105236, Krt79, Tns2, Soat2, Slc61a1, Myg1, Pcbp2, Gm4544, Hotair, ENSMUSG00000098572, Hoxc5, Mir615, Hoxc4, Gm10830, ENSMUSG00000101356, D930007P13Rik, Cbx5, Gm37322, Gtsf1, Mefv, Zfp263,
Naa60, Gm20695, Trap1, Crebbp, ENSMUSG00000084304, Tfap4, Pam16, Coro7, Dnaja3, Ubald1, Mgrn1, Septin12, Glyr1, Ubn1, Usp7, Hapstr1, Emp2, Dexi, Socs1, Prm1, Snx29, ENSMUSG00000085732, Gm9961, Ercc4, Rrn3,
ENSMUSG00000089207, Marf1, Mir484, Gm15868, Cep20, Gm23116, Ube2v2, Prkdc, Mcm4, Yars2, Top3b, Rimbp3, Tmem191, Snap29, Pi4ka, Ccdc74a, Yeats2, Abcc5, ENSMUSG00000088049, Eif2b5, Dvl3, Gm16618, Abcf3, Gm15760, Alg3,
Eef1akmt4, Eef1ece2, Psmd2, Polr2h, Vps8, Gm49607, Tra2b, Fetub, Kng2, Kng1, St6gal1, BC106179, Lpp, AU015336, P3h2, Gmnc, Mb21d2, Gm26569, 4632428C04Rik, Lsg1, ENSMUSG00000116581, ENSMUSG00000087605, Acap2, ENSMUSG00000116617, ENSMUSG00000116793,
Meltf, Pigz, Gm49731, Ncbp2, Ncbp2as2, Senp5, Pigx, Cep19, Wdr53, Fbxo45, Tfrc, Tnk2, Tnk2os, Lmln, Snx4, Itgb5, Umps, Ccdc14, Mylk, Pdia5, 1600019K03Rik, Kpna1, ENSMUSG00000086324, Wdr5b, Eaf2,
Golgb1, Gm49599, Ndufb4, Lrrc58, Pla1a, Arhgap31, B4galt4, Igsf11, 4932412D23Rik, Zbtb20, Tigit, Naa50, Atp6v1a, Boc, Mir3081, Ccdc80, Atg3, Slc35a5, Abhd10, Gm15638, Dppa2, Gm49771, Gm29686, Rpl24, Gm28037,
Pcnp, Gm22422, Tomm70a, Tbc1d23, Filip1l, Cmss1, Col8a1, Dcbld2, ENSMUSG00000086827, Ftdc2, Cpox, Cldnd1, Gm26019, Crybg3, Arl13b, Epha3, 4930453N24Rik, Zfp654, Chmp2b, Hspa13, Gm11146, Mir155hg, Atp5pf, App, Adamts5,
Gm49570, Gm32624, Hemk2, Ltn1, ENSMUSG00000055972, Mis18a, Mrap, Eva1c, Cfap298, ENSMUSG00000116607, Synj1, Paxbp1, Mir6367, Ifngr2, Son, Gart, ENSMUSG00000116834, Smim11, 1810053B23Rik, Mir802, ENSMUSG00000116846, Cbr3, Dop1b, ENSMUSG00000097768, Chaf1b,
Hlcs, 1600002D24Rik, Mx2, Prdm15, Zbtb21, ENSMUSG00000023795, Gm49797, ENSMUSG00000116838, Tiam2, Gm49221, Tmem242, 3300005D01Rik, Snx9, Synj2, Tulp4, ENSMUSG00000076038, Dynlt1b, Dynlt1c, Dynlt1f, Ezr, ENSMUSG00000023809, Mpc1, Sod2, Gm24867, ENSMUSG00000085705,
Dact2, Gm34510, Phf10, Psmb1, Rgmb, ENSMUSG00000097379, Ppp2r1a, Gm49761, Zfp160, Zfp54, Zfp51, Gm49691, Zfp983, ENSMUSG00000117070, Zfp995, Zfp943, Zfp942, Zfp944, Zfp758, Zfp946, Zfp945, Zfp40, Bicdl2, Tnfrsf12a, Pkmyt1,
Paqr4, Flywch1, Gm16275, Srrm2, Prss22, Kctd5, Pdpk1, Amdhd2, Atp6v0c, Tedc2, Ccnf, Eci1, E4f1, Mlst8, Snord60, Pkd1, Zfp598, Tbl3, Meiob, Hagh, Fahd1, Mrps34, Eme2, Nme3, Mapk8ip3,
Telo2, Clcn7, Uqcc4, Ube2i, Gm5836, Ciao3, Haghl, Antkmt, Mettl26, Rab11fip3, Mrpl28, Fam234a, Luc7l, Gm50007, Neurl1b, Atp6v0e, Gm20468, Itpr3, Uqcc2, Gm26724, 1700030A11Rik, ENSMUSG00000117007, Ppil1, Gm50068, Gm36199,
ENSMUSG00000117575, Gm26885, Mdga1, Gm50017, Zfand3, Gm50019, Btbd9, Gm50240, Glo1, Abcg1, ENSMUSG00000089622, Pde9a, Gm50103, Ndufv3, U2af1, Hsf2bp, Rrp1b, Gm50127, Brd4, Gm26549, Akap8l, Zfp871, ENSMUSG00000091968, Cyp4f13, Zfp952,
Zfp563, Zfp101, Zfp414, ENSMUSG00000092219, Ier3, Flot1, H2-T22, Gm6034, Adgrf4, Adgrf5, Pla2g7, Rcan2, Enpp4, ENSMUSG00000089849, Supt3, Cdc5l, B230354K17Rik, Spats1, Aars2, Nfkbie, Gm41584, Vegfa, Gtpbp2, Polr1c, Yipf3,
Dnph1, Cnpy3, Pex39, Bicral, Tbcc, Prph2, Ubr2, Mrps10, Mocs1, Gm20540, ENSMUSG00000117009, Kat2b, Ubxn6, Ticam1, Plin3, Kdm4b, Ptprs, Lonp1, Ndufa11, Vmac, Dus3l, Rfx2, Gm49887, Clpp, Alkbh7,
Khsrp, Nudt12, Fer, A930002H24Rik, Mir6420, Tmem232, Rab31, Ppp4r1, Ddx11, Ptprm, Zbtb14, ENSMUSG00000117069, Akain1, ENSMUSG00000096988, Gm41609, Tgif1, ENSMUSG00000097154, Gm41611, Myl12b, Gm49910, Emilin2, Smchd1, Gm18738, Wdr43, ENSMUSG00000117637,
Ypel5, Lclat1, Ehd3, Gm31645, Ttc27, Gm50020, Ltbp1, Vit, Gpatch11, Cebpz, Ndufaf7, Gm17315, Rmdn2, Cyp1b1, Gm37555, Gm49985, Hnrnpll, ENSMUSG00000088453, Srsf7, Ttc39d, Gemin6, Cdkl4, Map4k3, ENSMUSG00000054957, Thumpd2,
Gm29052, Eml4, Cox7a2l, Gm49967, Zfp36l2, Dync2li1, Gm49969, Epas1, Mcfd2, 0610012D04Rik, Gm30794, Gm28676, Msh6, Ston1, Mettl4, 2700099C18Rik, Gm1976, Crem, Gm6225, Cul2, Gm26682, Zfp438, Arhgap12, Epc1, ENSMUSG00000117359,
Rab18, ENSMUSG00000092097, ENSMUSG00000117641, Colec12, Usp14, Esco1, Snrpd1, Abhd3, 4930563E18Rik, Gm25116, Rbbp8, Gm50069, Gprasp3, Rmc1, Npc1, Osbpl1a, Gm49970, Impact, Zfp521, Gm29992, Gm50097, Taf4b, Rnf125, Zfp24, Galnt1,
Mir187, Rmp24, Slc39a6, Mocos, Tpgs2, AW554918, Slc25a46, ENSMUSG00000092124, Sap130, ENSMUSG00000091561, Ercc3, Gypc, Stard4, Nrep, Gm10549, Epb41l4a, Apc, Gm10548, Srp19, Reep5, Pkd2l2, Cdc25c, ENSMUSG00000097755, Etf1, Matr3,
Prob1, Gm41693, Pura, Pfdn1, Gm50199, Ankhd1, Cd14, Tmco6, Ndufa2, Ik, Pcdhb21, Pcdhga12, Gm38182, Rnf14, Gnpda1, Ndfip1, Fgf1, Arhgap26, Gm15334, Prelid2, Lars1, Dpysl3, Eif3j2, ENSMUSG00000093208, Dcp2,
Mcc, A930012L18Rik, Gm43425, Gm50263, Trim36, ENSMUSG00000103616, Pggt1b, Tmed7, Eif1a, Sema6a, 9130209A04Rik, Dmxl1, Hsd17b4, Srfbp1, Snx2, Ppic, Cep120, Csnk1g3, Gm50361, Gm33732, Zfp608, Gm4221, Gm22597, Phax, Aldh7a1,
ENSMUSG00000118153, Lmnb1, Megf10, Smim3, Dctn4, Rbm22, Rps14, Mir5107, Tcof1, Pdgfrb, Bvht, Adrb2, Gm9949, Txnl1, Wdr7, Fech, Nars1, Nedd4l, ENSMUSG00000118163, Mppe1, Impa2, Tubb6, Afg3l2, Spire1, Seh1l,
Gm26910, Rnmt, Mims1, Tcf4, Rab27b, Mbd2, Ska1, Cxxc1, ENSMUSG00000076229, ENSMUSG00000117754, Rpl17, Gm23301, Snord58b, ENSMUSG00000118294, Smad2, Katnal2, Haus1, Atp5f1a, Pstpip2, Rbfa, Gm41790, Zfp236, Gm10524, Zfp516, Gm52988,
Rttn, Mir6359, Gm50432, Tesmin, Chka, Gm50383, Tcirg1, Ndufs8, Aldh3b1, Unc93b1, Acy3, Mir6985, Ssh3, Kdm2a, 2010003K11Rik, Pcx, Rbm4b, Ctsf, Rin1, Rab1b, Efemp2, Mus81, ENSMUSG00000117966, Snx32, Kat5,
Znrd2, Gm50387, Ltbp3, Frmd8, Pola2, Capn1, Snx15, Arl2, Batf2, Majin, Ppp2r5b, Atg2a, Men1, Rasgrp2, Nrxn2, Gm50151, Rps6ka4, Prdx5, Trmt112, Esrra, Gpr137, Bad, Ppp1r14b, Dnajc4, Flrt1,
Cox8a, Mark2, Slc3a2, Taf6l, Zbtb3, Lrrn4cl, Uqcc3, Snora57, 1810009A15Rik, Mir5136, Gm49416, B3gat3, Ahnak, Asrgl1, ENSMUSG00000024658, Incenp, ENSMUSG00000118100, Gm50324, Gm50345, ENSMUSG00000117700, Sdhaf2, Cpsf7, Tmem138, Cyb561a3, Pepf,
A430093F15Rik, Tmem132a, Zp1, Ccdc86, Stx3, Gm44859, Or5a21, ENSMUSG00000086213, Tle4, Gnaq, Gna14, Vps13a, ENSMUSG00000046388, Prune2, Gm50277, ENSMUSG00000118047, 1110059E24Rik, Abhd17b, Gm50130, 2410080I02Rik, Smc5, Gm50308, Fxn, Pabir1, 1700048O14Rik,
Smarca2, Rfx3, Plpp6, Spata6l, Ak3, Mir101b, Plgrkt, Brd10, Gm50373, Gm26046, Asah2, Lipn, Gm50239, Ifit3b, Pcgf5, Gm47735, Hectd2, Kif11, ENSMUSG00000089397, Myof, Tbc1d12, Hells, Pdlim1, Tm9sf3, Lcor,
Frat1, Rrp12, Avpi1, Marveld1, Zfyve27, R3hcc1l, Pyroxd2, Hps1, Gm16244, Slc25a28, BC037704, Erlin1, Chuk, Cwf19l1, Gm50323, Mir5114, Scd4, Sec31b, Ndufb8, Hif1an, Sema4g, Mrpl43, Twnk, ENSMUSG00000117848, Btrc,
ENSMUSG00000114673, Poll, Dpcd, Hps6, Ldb1, Nolc1, Arl3, Sfxn2, As3mt, Cnnm2, Nt5c2, Calhm2, Sh3pxd2a, Cfap43, AA387883, Xpnpep1, Add3, ENSMUSG00000097636, 4833407H14Rik, Pdcd4, Shoc2, Bbip1, Gm50273, Adra2a, Tcf7l2,
Nrap, Ccdc186, Afap1l2, Ablim1, Hspa12a, Gm50440, Pdzd8, ENSMUSG00000043623, Fam204a, Dennd10, Sfxn4, Prdx3, Zfp950, Gm22005, Rpp38, Dclre1c, Cdnf, Msantd7, Hspa14, Fam107b, Frmd4a, Phyh, Camk1d, Sec61a2, ENSMUSG00000085818,
Upf2, Echdc3, Usp6nl, ENSMUSG00000118578, Celf2, Gm37340, ENSMUSG00000062319, Atp5f1c, Kin, Itih2, Gm13293, Gm37975, Pfkfb3, Rbm17, Il15ra, Ankrd16, Fbh1, Itga8, Pter, Rsu1, Gm13270, Trdmt1, Vim, Hacd1, Stam,
Stamos, ENSMUSG00000070271, Arl5b, Nsun6, Gm37595, A930004D18Rik, Gm25147, Commd3, 4930426L09Rik, Pip4k2a, Msrb2, Gm13346, Etl4, Arhgap21, Acbd5, Il1rn, Gm13415, Gm13459, Ehmt1, Zmynd19, Dph7, Pnpla7, Nsmf, ENSMUSG00000092845, Gm13387,
Nrarp, Nelfb, Anapc2, Ssna1, Man1b1, Dpp7, Uap1l1, Npdc1, Camsap1, ENSMUSG00000082357, Nacc2, Inpp5e, Gm13358, Agpat2, Cacfd1, Col5a1, ENSMUSG00000085766, Olfm1, Gbgt1, Gfi1b, Ak8, Spaca9, Ddx31, Gtf3c4, Ntng2,
6530402F18Rik, Rapgef1, Pkn3, Zdhhc12, Zer1, Endog, Nup188, Dolk, Miga2, Crat, Ptpa, Ntmt1, Prdm12, ENSMUSG00000085224, Pomt1, Uck1, Gm13611, Swi5, Slc25a25, Gm37169, St6galnac6, Ak1, Tor2a, Ttc16, Ptrh1,
Stxbp1, Ralgps1, Zbtb34, Zbtb43, ENSMUSG00000085463, Pbx3, Mapkap1, Rabepk, Fbxw2, Phf19, Gm13448, Traf1, Cntrl, Gm43761, Dab2ip, Gm43760, Ttll11, Lhx6, Mrrf, Rbm18, ENSMUSG00000081496, ENSMUSG00000087187, Ptgs1, Rabgap1, Zbtb26,
Zbtb6, Strbp, Dennd1a, ENSMUSG00000108210, Nr6a1, Gm13474, Rpl35, Arpc5l, ENSMUSG00000098320, Gm13467, Gm13481, ENSMUSG00000085357, Lypd6, Rnd3, Gm28639, 1700057H21Rik, Gm13491, Tnfaip6, Cacnb4, Nr4a2, ENSMUSG00000084938, 4930555B11Rik, Gpd2, ENSMUSG00000054181, Acvr1,
Pkp4, Wdsub1, Baz2b, ENSMUSG00000086603, Cd302, Tank, Psmd14, ENSMUSG00000087794, Gca, Fign, Grb14, Cobll1, ENSMUSG00000086881, Scn2a, Gm13616, Gm37964, ENSMUSG00000109667, Nostrin, Spc25, Dhrs9, Klhl41, Fastkd1, Ppig, Phospho2, Cfap210,
Klhl23, Gm13632, Cybrd1, Slc25a12, Pdk1, Rapgef4, ENSMUSG00000085439, Cdca7, Ola1, Sp9, Atf2, Atp5mc3, Lnpk, ENSMUSG00000087205, Mtx2, Ift70b, Fkbp7, Plekha3, Sestd1, Zfp385b, Ube2e3, Zc3h15, Gm13684, Fam171b, Zswim2,
Ctnnd1, Btbd18, Selenoh, Med19, Tmx2, Gm28635, Clp1, Ube2l6, Slc43a1, Cnot12, ENSMUSG00000080873, Agbl2, Mtch2, Kbtbd4, Ndufs3, Ptpmt1, ENSMUSG00000091037, Rapsn, Gm13778, Ambra1, Creb3l1, Phf21a, ENSMUSG00000081730, Slc35c1, Prdm11,
Alkbh3os1, Hsd17b12, Ttc17, 2810002D19Rik, Gm10801, Gm20693, Commd9, Trim44, Fjx1, Cd44, Gm13869, Elf5, Cat, Gm13996, Abtb2, Gm24644, A930018P22Rik, Hipk3, Platr14, Cstf3, Prrg4, Rcn1, Bdnf, Ccdc34, Nop10,
Slc12a6, ENSMUSG00000096764, Fmn1, ENSMUSG00000085448, Arhgap11a, Aqr, ENSMUSG00000085222, Fam98b, Gm28183, Gm13986, Srp14, Rpusd2, Rmdn3, Gm14137, Dnajc17, Zfyve19, Oip5os1, Nusap1, Oip5, Ndufaf1, Rtf1, Itpka, Gm25857, Tyro3, Mapkbp1,
Ehd4, Vps39, Tmem87a, Ganc, Capn3, Zfp106, Cdan1, Snord3b-ps2, Tgm5, Mapda, Lcmt2, Tubgcp4, Zscan29, Ppip5k1, Hypk, Serinc4, ENSMUSG00000081967, Eif3j1, ENSMUSG00000104603, B2m, Sord, Shf, Spata5l1, Coxfa4l3, ENSMUSG00000087017,
Bloc1s6, Bloc1s6os, Sema6d, ENSMUSG00000086416, Dut, Shc4, Cops2, Galk2, Dtwd1, Fam227b, Atp8b4, Usp50, Ap4e1, Blvra, Ncaph, Snrnp200, 1810024B03Rik, Kcnip3, Mrps5, Zfp661, Bcl2l11, Morrbid, Gm14011, Tmem87b, Fbln7,
Ttl, ENSMUSG00000087151, Polr1b, AI847159, Snrpb, Nop56, Snord110, Vps16, Pced1a, Mrps26, 4930473A02Rik, Avp, Ddrgk1, Slc4a11, Dnaaf9, Atrn, ENSMUSG00000085566, Cenpb, Spef1, Cdc25b, ENSMUSG00000082044, Rnf24, ENSMUSG00000086831, Prnp, Prn,
Prnd, Gm14052, Pcna, ENSMUSG00000087377, Cds2, Gpcpd1, Shld1, Mkks, Slx4ip, Gm56450, ENSMUSG00000085640, Gm14062, Macrod2, Dstn, Gm26165, Gm11688, Kat14, Pet117, Zfp133-ps, Sec23b, Smim26, Slc24a3, Naa20, Crnkl1, Cfap61,
Cst3, Zfp120, 3300002I08Rik, Apmap, Abhd12, Fam110a, Srxn1, ENSMUSG00000084935, 1700030C14Rik, H13, ENSMUSG00000093306, Bcl2l1, Xkr7, Tm9sf4, Asxl1, 2500004C02Rik, ENSMUSG00000082283, Mapre1, Bpifb4, Cdk5rap1, Cbfa2t2, Pxmp4, Gm14216, Raly, Itch,
Map1lc3a, Pigu, Mir695, Trp53inp2, Gss, ENSMUSG00000085010, Procr, Gdf5, 6430550D23Rik, Rbm39, Cnbd2, Scand1, Gm14224, ENSMUSG00000098750, Dsn1, Samhd1, Manbal, Src, Tgm2, Dhx35, Plcg1, Lpin3, Chd6, Gm45447, Srsf6,
Sgk2, Pkig, Ccn5, Ywhab, Slpi, Dbndd2, Dnttip1, Wfdc3, Ube2c, ENSMUSG00000086453, Zswim1, Ctsa, Neurl2, Pcif1, Zfp335, Zfp335os, Slc12a5, Ncoa5, Slc35h1, Elmo2, Gm28163, Zmynd8, ENSMUSG00000085129, Cse1l, Znfx1,
Zfas1, Gm25878, ENSMUSG00000098430, ENSMUSG00000083661, Rnf114, Spata2, Gm11476, Cebpb, Ripor3, Gm14236, ENSMUSG00000092849, Fam209, Zbp1, Pmepa1, Pmepa1os, Rab22a, Ppp4r1l-ps, Gnas, Ctsz, Atp5f1e, Prelid3b, Gm14325, Gm14326, Zfp971, Psma7,
Ss18l1, Mtg2, Osbpl2, Adrm1, Mrgbp, Ppdpf, Dnajc5, Uckl1, Prpf6, Rgs19, 2700069I18Rik, Pex2, Gm8826, Tpd52, Zfp704, Pag1, Fabp4, Lrrcc1, Ca13, Ca2, Gm43834, Gm37979, Armc1, Gm16093, Dnajc5b,
ENSMUSG00000082766, Hltf, Gm29137, Ect2, 1700125G22Rik, Tnfsf10, Mir3092, Pld1, Mannr, Mynn, Gm15462, Phc3, Gm2979, Actl6a, Atp11b, Mccc1, Mccc1os, ENSMUSG00000083388, Ccna2, Spry1, Gm42922, Ankrd50, Fat4, Hspa4l, Plk4,
Larp1b, ENSMUSG00000105258, ENSMUSG00000106000, Jade1, ENSMUSG00000103843, Gm37846, ENSMUSG00000102792, Noct, Gm38357, Naa15, Rab33b, Gm38160, ENSMUSG00000104166, Mgst2, Maml3, Gm10728, Gm37170, Gm20402, Gm2447, Gm30292, Gm42898, Gm43472, Postn, Gm5641, Smad9,
Spart, Dclk1, Gm42608, Gm43730, Tsc22d2, Serp1, Eif2a, Siah2, 4930593A02Rik, Mbnl1, ENSMUSG00000103502, Dhx36, Gm9701, Mme, Miso1, Slc33a1, Gmps, Ssr3, Tiparp, 4931440P22Rik, Mir8120, Ptx3, Gfm1, ENSMUSG00000103718, Ift80,
Smc4, Kpna4, Rapgef2, Gm24150, Gm3513, Fnip2, 4930589L23Rik, Tmem144, Gm16000, ENSMUSG00000087902, Sfrp2, Trim2, ENSMUSG00000074513, Fbxw7, Fhip1a, Glt28d2, Gm37240, ENSMUSG00000106508, Sh3d19, Dclk2, Gm37855, Pear1, Mrpl24, Mettl25b, Isg20l2,
Nes, Hapln2, Gpatch4, Iqgap3, Mef2d, Gm3764, Cct3, Tsacc, Glmp, Smg5, Bglap3, Bglap2, Bglap, Slc25a44, Lmna, Gm37584, Ssr2, Arhgef2, Rit1, Clk2, Scamp3, Gm43737, Thbs3, ENSMUSG00000086389, Gm15417,
Flad1, Pygo2, Pmvk, Adar, Ube2q1, 4632404H12Rik, Ltap1, Ubap2l, Gm53012, Tpm3, Slc39a1, Dennd4b, Ints3, Gm16048, Npr1, Ilf2, S100a3, S100a7a, ENSMUSG00000105819, Sprr1a, Crct1, Them4, Tdrkh, ENSMUSG00000097515, Gm42463,
ENSMUSG00000104695, Cgn, Pogz, Psmb4, Pi4kb, ENSMUSG00000085956, Psmd4, Tnfaip8l2, Cdc42se1, Mllt11, Cers2, ENSMUSG00000093424, Adamtsl4, Mir7014, Ecm1, Rprd2, Ciart, BC028528, Aph1a, Plekho1, Gm43554, Otud7b, Mtmr11, Sf3b4, ENSMUSG00000097204,
H2bc21, H2ac20, ENSMUSG00000106431, Gm42743, H3c13, ENSMUSG00000097299, ENSMUSG00000097539, ENSMUSG00000064796, Terc, ENSMUSG00000087610, Pex11b, Gm42957, Itga10, Ankrd35, Gphr, Gja5, Chd1l, Gm43075, Prkab2, Hmgcs2, Gm22341, Gdap2, Wdr3, Ttf2, Gm43135,
Vangl1, ENSMUSG00000089916, A230001M10Rik, Sike1, Csde1, Dennd2c, Bcas2, Gm25009, Gm25199, ENSMUSG00000088016, ENSMUSG00000106063, Magi3, ENSMUSG00000104973, Lrig2, ENSMUSG00000105659, ENSMUSG00000084653, Ppm1j, Mov10, Gm42659, ENSMUSG00000105355, Rap1a, Gm43070, ENSMUSG00000098108, A630076J17Rik, Lamtor5,
Slc6a17, Csf1, Eps8l3, Gstm5, 4933431E20Rik, Gstm7, ENSMUSG00000089664, Gstm2, Ampd2, Psma5, ENSMUSG00000085102, Gm22942, Taf13, Gm43097, Prpf38b, Prmt6, Amy1, Rnpc3, Dph5, A930005H10Rik, Extl2, Slc30a7, Dbt, Sass6, Trmt13,
1700061I17Rik, Rwdd3, Gm5710, Cnn3, Gm42928, Gm42929, Slc44a3, A530020G20Rik, Gclm, ENSMUSG00000057359, Mir760, ENSMUSG00000105057, Gm42994, Synpo2, Gm17225, Gm43006, Gm42514, C230031I18Rik, Ank2, Larp7, Zgrf1, Tifa, ENSMUSG00000106437, ENSMUSG00000074237, Egf,
Gar1, Casp6, Mcub, Sec24b, Rpl34, Gm42997, Gm36520, Hadh, ENSMUSG00000106268, Cyp2u1, ENSMUSG00000097761, Gm22322, Ints12, Gstcd, Ppa2, Gm43254, Tet2, Gm42567, Bdh2, Manba, Ppp3ca, Lamtor3, Gm43689, Dapp1, 1110002E22Rik,
Gm43691, Adh7, 4930579F01Rik, 0610031O16Rik, Adh4, Adh5, Metap1, Eif4e, Mir1956, Rap1gds1, Pdlim5, Gbp2, Kyat3, Gm24457, Sh3glb1, ENSMUSG00000106361, Znhit6, Ccn1, ENSMUSG00000097183, Gm43408, Ddah1, Bcl10, 2410004B18Rik, Spata1, Gng5,
Ak5, Pigk, Gm40182, Rabggtb, ENSMUSG00000065463, Gm43400, Acadm, Erich3, Zranb2, ENSMUSG00000105834, Srsf11, Lrrc40, Gm43362, Lrrc7, Depdc1a, Lyn, Gm24337, 8430436N08Rik, Rab2a, Chd7, ENSMUSG00000086233, ENSMUSG00000085558, Cfap418, ENSMUSG00000106355, Ccne2,
Ints8, Gem, Cdh17, ENSMUSG00000085027, Cibar1, Runx1t1, Decr1, Osgin2, Gm37355, Gm11864, Mmp16, Cpne3, ENSMUSG00000086071, Usp45, Ndufaf4, Manea, Map3k7, Bach2os, Mdn1, ENSMUSG00000081592, Lyrm2, Ube2j1, 4933421O10Rik, Rngtt, Gm11934,
Akirin2, Rars2, Orc3, Zfp292, Aco1, Tzmp1, Topors, Ndufb6, Aptx, Dnaja1, Mir207, ENSMUSG00000095871, Ube2r2, ENSMUSG00000087730, Dcaf12, Ubap1, Fam219a, Dnai1, Dctn3, Galt, Vcp, Atosb, ENSMUSG00000096974, Sit1, Ccdc107,
Rmrp, Arhgef39, ENSMUSG00000087142, Gba2, Rgp1, Hint2, Ccin, Gne, Melk, Zbtb5, 1700055D18Rik, Polr1e, Fbxo10, Tomm5, Exosc3, Slc25a51, ENSMUSG00000088892, Shb, Gm829, Tdrd7, Trmo, Nr4a3, Stx17, Cavin4, Baat,
Smc2, Smc2os, Tmem38b, ENSMUSG00000081504, Rad23b, ENSMUSG00000082613, Tmem245, Gm12530, Pakap, D630039A03Rik, Svep1, Lpar1, Ptgr1, Gm12529, Hsdl2, Snx30, Slc31a2, Pole3, 4933430I17Rik, Rgs3, ENSMUSG00000085223, Orm3, Orm2, Tex48, 8030451A03Rik,
Tnc, Trim32, Tlr4, Dmac1, Gm11260, Mpdz, ENSMUSG00000081391, Gm5860, Gm11264, Nfib, Cer1, Ttc39b, Psip1, Ccdc171, Gm12421, ENSMUSG00000086413, Cntln, Saxo1, ENSMUSG00000085108, Plin2, Rps6, Focad, Gm13273, Klhl9, Gm26566,
ENSMUSG00000073809, Gm13286, ENSMUSG00000086074, ENSMUSG00000094498, Gm13283, Gm13284, ENSMUSG00000054351, Gm49890, Gm49891, Wincr1, Gm12602, ENSMUSG00000087659, Gm12609, Gm12610, Dmrta1, Tusc1, ENSMUSG00000095898, Plaa, Tek, Junos, Fggy, I0C0044D17Rik, Pgm1, Cachd1, Jak1,
0610043K17Rik, Pde4b, Mier1, Dnai4, Oma1, Plpp3, Dhcr24, Pars2, Acot11, Ssbp3, Yipf1, Gm12869, Glis1, ENSMUSG00000092723, Czib, Scp2, Coa7, Orc1, Prpf38a, Kti12, Rab3b, 8030443G20Rik, Osbpl9, Ttc39a, Ttc39aos1,
Foxd2, Foxd2os, Stil, Efcab14, Mknk1, Rad54l, ENSMUSG00000028700, Mast2, ENSMUSG00000082592, Gpbp1l1, Tesk2, Hpdl, Rpl36-ps8, Urod, Hectd3, ENSMUSG00000086890, Plk3, ENSMUSG00000070834, Rps8, Gm26330, Snord55, ENSMUSG00000095676, Tmem53, Armh1, Rnf220,
Dph2, Kdm4a, Ebna1bp2, Cfap57, Gm12898, Ppih, Ppcs, Zmynd12, Hivep3, Ctps1, Cited4, Nfyc, Smap2, Gm23540, Mfsd2a, ENSMUSG00000086443, Mycl, Nt5c1a, Heyl, Pabpc4, Ndufs5, Akirin1, 4933427I04Rik, ENSMUSG00000086275, Mycbp,
ENSMUSG00000054304, Fhl3, Gm12915, Cdca8, Airim, Gnl2, Zc3h12a, Mrps15, Stk40, Trappc3, Gm12937, Gm12939, Sfpq, Gjb4, Tlr12, Khdrbs1, ENSMUSG00000073753, Mecr, Srsf4, Epb41, ENSMUSG00000070717, ENSMUSG00000083368, ENSMUSG00000077323, Gm28872, Rcc1,
Phactr4, Eya3, Xkr8, Rpa2, Ppp1r8, Stx12, Gm13033, Fam76a, Fgr, Gpr3, Map3k6, ENSMUSG00000086850, Pigv, Arid1a, Hmgn2, Crybg2, Cep85, Cnksr1, Zfp593, Extl1, Stmn1, ENSMUSG00000092812, Aunip, Selenon, Maco1,
Clic4, Rcan3, Nipal3, Pnrc2, Fuca1, Gale, Pithd1, ENSMUSG00000059291, Id3, Asap3, Kdm1a, Gm37583, Ephb2, Zbtb40, ENSMUSG00000089199, Ece1, 1700095J12Rik, Ddost, Mul1, Pla2g2e, Otud3, Micos10, ENSMUSG00000087943, ENSMUSG00000092909, ENSMUSG00000083404,
Mrto4, Emc1, Iffo2, Aldh4a1, Arhgef10l, ENSMUSG00000086159, Rcc2, Sdhb, ENSMUSG00000097620, Cplane2, Arhgef19, Epha2, Hspb7, Srarp, ENSMUSG00000048406, Fblim1, Dnajc16, Efhd2, Gm29367, Prdm2, Vps13d, Tnfrsf1b, Cenps, Pik3cd, Camta1
